# establishment of mitochondrion localization

Organism: Canis lupus familiaris
Source: Gene Ontology annotations
Aspect: biological process
Evidence codes: IEA electronic annotation

The directed movement of the mitochondrion to a specific location.

Genes annotated directly (1):
- MYO19 (myosin XIX): involved in, IEA

Further genes annotated to more specific terms (18):
ACTR10 ARMC10 ARMCX1 ARMCX2 ARMCX3 ARMCX6 EPCIP HAP1 HDAC6 HIF1A HSBP1 KIF5B KIFBP NEFL RHOT1 SYBU TRAK1 TRAK2

Identifier: GO:0051654
Synonyms: establishment of mitochondria localization; establishment of mitochondrion localisation; mitochondria positioning; mitochondrial migration; mitochondrion positioning
Parent terms: is a mitochondrion localization; is a establishment of organelle localization
Child terms with annotated genes: establishment of mitochondrion localization, microtubule-mediated (17); mitocytosis (1)
